Organism: Homo sapiens
Source: Alliance of Genome Resources disease annotations
Evidence codes: IAGP association of genotype and phenotype

Associated genes (2):
- ANKK1 (ankyrin repeat and kinase domain containing 1): implicated, IAGP PMID:22728571
- SLC6A4 (solute carrier family 6 member 4): implicated, IAGP PMID:26609890

Disease: alexithymia
An agnosia that is a deficiency in understanding, processing, or describing emotions.
Identifier: DOID:0060131
Parent terms: is a agnosia
